Organism: Mus musculus
Source: MSigDB 2026.2.Mm, Mammalian Phenotype Ontology

Members (12):
Ascl1, Cpeb2, Dbx1, Gfra1, Gfra2, Kdm6b, Neurog2, Nrtn, Otx2, Phox2a, Phox2b, Ret

Gene set: MP_ABNORMAL_PARASYMPATHETIC_SYSTEM_MORPHOLOGY
any structural anomaly of the part of the autonomic nervous system that innervates smooth muscle, cardiac muscle and glands and generally acts to conserve resources and restore homeostasis, often with effects reciprocal to the sympathetic nervous system
Exact source: MP:0001033
